Organism: Canis lupus familiaris
Source: Gene Ontology annotations
Aspect: molecular function
Evidence codes: IEA electronic annotation

Genes annotated directly: enables, IEA (4):
GPR50, RORB, MTNR1A, MTNR1B

GO term: melatonin receptor activity
Combining with melatonin, N-acetyl-5-methoxytryptamine, to initiate a change in cell activity. Melatonin is a neuroendocrine substance that stimulates the aggregation of melanosomes in melanophores, thus lightening the skin.
Identifier: GO:0008502
Parent terms: is a G protein-coupled receptor activity
